GO term: phospholipid homeostasis
Species: Caenorhabditis elegans
Database: Gene Ontology annotations
Description: Any process involved in the maintenance of an internal steady state of phospholipid within an organism or cell.
Identifier: GO:0055091
Parent terms: is a lipid homeostasis
Aspect: biological process
Evidence codes: IBA biological aspect of ancestor; IMP mutant phenotype

Genes annotated directly (1):
- fld-1 (TLC domain-containing protein fld-1): involved in, IMP PMID:30509349; IBA

Genes annotated directly: involved in, IBA (4):
F41H10.5, K12H6.6, Y48G8AL.13, M02B1.3
